# T Cell Activation (GO:0042110)

Organism: Homo sapiens
Source: Enrichr library GO Biological Process 2026
Set type: genes annotated to a Gene Ontology biological process
Resource: http://www.geneontology.org/

Genes (124):
PPP3CB, GPHRB, MDK, EIF2AK4, MICB, SLAMF6, CLEC7A, PTPN6, IFNW1, IFNA17, PTPN22, IFNA13, IFNK, CCR7, TNFRSF4, CD28, PIK3R2, NFE2L2, RHOH, IFNA14, MICA, CD44, KIT, LMBR1L, ZAP70,
CD3E, IFNA7, MSN, TNFRSF14, PIK3CD, IFNE, PTPN2, LY9, PIK3R1, CEACAM21, TREML2, IFNA4, CD70, RBX1, SOS1, IFNA5, CD8A, GRB2, SLAMF7, ITK, CD2, GPHRA, NHEJ1, CCL21, LTBR,
PECAM1, IFNB1, F2RL1, LAT, IFNA2, CD84, RASGRP1, CD4, CD8B, IFNA16, JAG2, NCK1, TRAF2, LCP1, CD38, SOX4, PIK3R3, ADA, FKBP1A, CD1C, CUL4A, CD3D, DPP4, CD27, IL2,
NCK2, ICOSLG, CD3G, PTPRC, CASP8, CD80, CD247, HSH2D, CD276, TNFSF14, PIK3CG, DDOST, CD86, TNFSF4, IFNA10, SLAMF9, LEP, CD74, NLRC3, LEPR, LCK, SH2D2A, GATA3, LFNG, IRF4,
IL4, CRTAM, RAB29, DLL4, IFNA21, HSPD1, EBI3, PPP3CA, SCRIB, JAML, SLA2, IFNA6, MOV10, CCL19, CHD7, FOXP3, CXADR, DCAF12, PDCD5, INS, CD7, CTPS1, IFNA8, KIF13B
